Neurod2
Mus musculus (genes given as human orthologs), Harmonizome dataset JASPAR Predicted Mouse Transcription Factor Targets 2025

neuronal differentiation 2. This gene encodes a member of the neuroD family of neurogenic basic helix-loop-helix (bHLH) proteins. Expression of this gene can induce transcription from neuron-specific promoters, such as the GAP-43 promoter, which contain a specific DNA sequence known as an E-box. The product of the human gene can induce neurogenic differentiation in non-neuronal cells in Xenopus embryos, and is thought to play a role in the determination and maintenance of neuronal cell fates. [provided by RefSeq, Jul 2008] (NCBI Entrez Gene Database, 4761)

Link: https://ncbi.nlm.nih.gov/gene/18013
Set type: transcription factor
Association: target gene-transcription factor associations predicted using known transcription factor binding site motifs
Measurement: association by computational motif search

Genes (2500):
KRTAP4-3, SYCP3, KRTAP4-5, VN1R5, PRAMEF7, KRTAP4-1, KRTAP10-11, KRTAP5-2, ZNF34, DEFA6, FBXW12, KRTAP5-11, SPIN2B, CD300LF, KRTAP4-12, PRL, OR5P2, CYP3A5, LY6S, ALYREF, CWC22, APOL3, MRGPRX1, EIF1AY, SERPINA3,
OAS1, SSX4B, GBP6, GSDMC, RDH16, OR5B3, OR2AG2, OR2T5, KRTAP29-1, SPOP, OR8K3, FAM9B, FPR2, SERPINB1, CLDN34, IFNA7, KRTAP13-3, H2AL3, H2BC13, ZNF845, RBMY1D, KLK15, KRTAP16-1, MSANTD5, LILRB5,
RNASE3, KRT6C, OR7E24, SERPINB9, ZNF780A, OR4C15, CLEC2D, ZNF429, SERPINB6, KRT33A, SEMG2, CDC5L, EIF4A3, OBP2B, CSTA, OR2H1, MAGEA10, ALPP, SERPINA1, FAM241B, TRIM5, KLRC1, KLRB1, RTL8C, CYP4F2,
CCL21, GSTP1, HSD3B1, CTAG1B, KLK1, DDX59-AS1, OR10G3, OR6B3, NNT, BCL11B, OR5AN1, ZNF233, OR10A3, IL11RA, DYNLT1, H4C15, IFT70B, CRTAC1, GALNT18, NLRP4, GZMB, HAVCR1, UNC93A, SLFN12L, FYCO1,
KRT5, WHRN, TMT1A, AK1, S100A9, C4A, TTC13, OR7G1, DMTF1, KCTD11, RNF7, GSTM1, OR10AG1, GSDMA, OR10AD1, CES2, TSC22D4, FUT1, TBC1D30, FAM110A, SENP2, CDC34, RPL35, DCAF12L2, OR4X2,
LOC107987479, DUSP12, ZNF319, SLC60A2, PTPRCAP, GRIK3, SKIL, PRSS2, OR4A16, SPATA31F1, OR4E1, KRTAP3-3, PCDHB5, ANG, SAXO1, MST1R, CD209, HCAR1, FZD9, CD200R1, PDZD2, LTBP3, LFNG, CDK2AP1, TAS2R14,
SGK3, TTPAL, OSTM1, SEZ6L, SPCS3, CD55, SLC25A37, SLC38A1, ZNF892, HNF1A, TNNI3, ARV1, SLC9A7, ATG4A, LEFTY1, HAMP, SRMS, KRTAP1-4, CIMAP1D, DPEP2, TCL1B, KPNA2, SLPI, KCNE3, ZNF724,
SLC2A7, AADACL4, KRT32, LZTS1, CYP4F8, OR2AK2, DSG1, SCRIB, SLC10A6, DYNLT2, PSORS1C2, STK24, PPP1R2B, CXCL3, CXXC1, RNF26, GAL3ST3, PTCRA, WDR20, IRS1, KCNA5, CALML3, KRT79, ABCB6, ESCO1,
LOC112694756, SOAT2, RSPO2, DPEP3, LTBR, PABIR2, FA2H, PTPRA, CCDC9B, NR2E1, NXN, TBCC, ADRM1, GALNTL6, MFAP4, TACR1, CLEC4M, MFAP1, SCO2, CHRFAM7A, H2BC4, APBB2, OR14C36, IER5L, PLP2,
OVOL3, ZDHHC22, MTERF1, TNIP2, OR2Y1, SULT4A1, ANKRD2, POTEA, SFRP5, MNDA, GNB3, FSCB, IFNL2, SLAMF8, ASB18, ERVFRD-1, CLEC4C, PVALB, OR7A17, KRTAP24-1, STK4, HBQ1, DESI2, FBP1, BUB1B-PAK6,
ACAD10, UGT1A7, NDUFB11, NDEL1, OR14A2, RASSF3, CYP4F12, POLL, DPCD, MS4A6A, SMIM5, MMACHC, NXF2, MMP28, DNAH7, GNPDA1, UFL1, RUSF1, SCIMP, PHF12, SPNS2, TAS2R10, MYCN, PRDM8, HNRNPL,
FAM111A, LDHD, SOX10, SLC25A15, PITRM1, NR4A3, ACTC1, ARPC5L, DCAF5, RNF166, CPZ, USP28, UNC13C, CALR, CYP2J2, USB1, PTGES3L, RNASEH1, RBM15, SOAT1, MAN1C1, NXPH3, G0S2, STXBP1, SPRTN,
SEMA7A, FUOM, CRH, CDHR1, APBA1, MAN2A1, TCP10L, GDNF, CGREF1, TFPI, REG1B, STK39, CELA3A, CERS1, B3GALT4, SAPCD1, MAPRE2, AZIN1, TMEM204, DEAF1, IDS, DEGS1, SAMD5, HJV, PNKD,
METAP2, NCOA1, PRICKLE1, NHSL1, ERH, YWHAZ, MYL12B, PCDH10, FRAT1, RAET1E, NKPD1, LYPD8, LRIG1, GREP1, CDPF1, CALHM1, TEDDM1, BHMT, SLCO1A2, ANXA9, EDARADD, CFC1B, IRF2BP2, PLXNB3, TADA2B,
IL13, HOMER2, ANGPT4, PRR33, DLGAP3, NANOS1, BSND, CCL28, CPNE2, PLA2G2F, LOC102724652, VPREB1, RIMBP2, GPR151, SMIM29, CELSR1, PHF11, NSG2, TFAP4, PABPC3, TPGS1, CARHSP1, MLXIPL, SYNM, DUSP15,
PARP12, PYCR1, TLDC2, REG1A, CSRP1, CREB3L3, ADAMTSL2, RIPK2, GPRIN1, GLYR1, LRRC55, MAP3K9, ATP1B2, SPON2, NEXN, MRGPRE, RAMP2, CYP2A7, ALG12, SMIM44, ASCL1, MRI1, KCNC2, MOCOS, PDZRN3,
AMHR2, ASB10, DNMT3B, ARHGEF28, HPCAL1, CLCNKA, MARCHF4, MAGI3, PZP, CD2AP, CLASP1, TMEFF2, MRPS34, FBXL22, CNKSR2, THSD7A, TSTD1, SH2D3C, SMARCD3, LRRC14B, GLT8D2, RSPH3, RGS9BP, CBLN4, SIAH2,
VTA1, EMILIN3, CTU2, PRLHR, SMURF1, UTP14C, METAP1, KDM7A, ADAM18, PPP1R3E, POLK, DLL3, CNBD2, DES, UNC13D, NPRL2, SPG11, BRIP1, WDR47, TAF9, GDF11, LARGE1, RNASEH2A, PRDX5, GRIK5,
SLIT3, HID1, AFF2, TEX261, SLC35E3, DNER, BPNT1, HTRA3, PRAG1, OR10Q1, OR7G2, RUVBL2, GPR108, XKR4, GUSB, KAT6A, RSPO3, ATRIP, PRPS2, C1R, POU3F3, STAT2, PROC, ATP13A3, SLAMF9,
ADNP, AMN, CCL8, NFU1, SH2D6, SH3BP5, TMEM80, HERC6, RDH5, H2AC4, GFRA4, CLCA2, IL17F, TAAR8, RAB35, SPINT4, GDF6, MORC1, PGP, MNX1, AGTR1, SERPINA9, NOG, PPP3CA, SLC25A41,
PRKAG3, PLA2G2A, SCN11A, EIF4E1B, ZNF747, MAFB, BEAN1, HDAC11, FGFR3, MORN1, OPN1MW3, AKR1B10, PLPP7, OR5H15, CNFN, MECP2, FAM151A, THAP1, ATG3, ACKR4, WDFY4, MAGEB6, ADCY7, CACNA2D1, AOC1,
PSAPL1, ADCY9, OR8B12, FAM236B, FASTKD1, PACS1, TRIM42, SRRM3, COX6A2, GALK1, RBM47, SPACA4, ZNF775, NPS, POLR1D, KCNG4, ASIC2, TMEM74B, PRKD2, DLEU7, ZBTB12, IDI2, LRRC25, RNASE13, ZXDC,
SHD, KAT2A, GNE, CCL19, RET, NUDT19, NALCN, CHGA, CSRNP2, RCAN2, CEBPD, S1PR3, CYP21A2, OR4C6, FEM1C, CCER2, MTCL1, NEXMIF, ACOT1, TAS1R1, ADGRF3, PCNX4, CBY3, TH, PGLS,
CACNA2D4, ZNF575, BRD1, RAPGEF3, TRPT1, NUDT22, ADH7, CABP4, ENTHD1, SYT1, TINAGL1, VSIG10L, GGT5, TNNI1, EFCAB8, RNF39, TUBA8, EPN3, LIN28A, TRIM26, CCRL2, SIRAL2, MCFD2, TPD52L2, KIAA2012,
OAS2, UMODL1, NANOS3, PTH1R, BIRC5, TNNC2, PKIA, AK8, IL15, CASKIN2, FAM184B, DMRTB1, PTPN7, FBXO33, KANK4, TIGD3, PYGM, POU2F3, PRKCSH, SPAM1, NPAT, ATM, KCNH8, BRF2, SOS1,
MGAT5B, ZNF623, PYCARD, GLYCTK, ATP4A, RAB22A, PRMT2, PKD1, NIPAL1, DRG2, SCD, SLC25A23, ZFC3H1, GATM, LCN12, PLEKHO2, TAF3, IL1R2, SYNC, DCAF8, PPP1R9B, MAPK4, ISOC2, JKAMP, VWC2,
CCNI, SCT, EFNA4, TARDBP, GPR6, OTOP3, GPR88, E2F1, ZFPM2, KCNK16, SLC24A4, AVPI1, SLC6A20, EXOC8, IL22, SLC25A22, SBK1, USP32, TTC12, ACOT11, CTSA, NEURL2, PCDHA4, BGLAP, BCL2L11,
NIPAL4, CTCFL, EME2, FLRT1, MYORG, ARMCX5-GPRASP2, AKAP5, RBM24, CHAMP1, ACSL1, PDPK1, SIGLEC15, NAV1, NFASC, COLEC11, TSLIG3A, SCRN1, CYP51A1, FFAR3, PITPNM1, NDUFB9, PDE4DIP, MBD6, MON2, RHOU,
AGO4, ATMIN, ABI1, VWA1, CRELD2, SLC25A13, FBXO11, GPR176, SLC60A1, OTUD7A, MAP7D1, SMG5, CHCT1, SCEL, GAPDH, TBC1D8, CAV3, TTLL7, ARHGEF7, GATD1, AIPL1, SCAF1, CATSPERE, MPLKIP, SPNS1,
ABHD3, SEC31B, PCCB, PPP1R3F, DCBLD1, ARAP2, PIP4K2A, NELFB, PANX1, TNFRSF10D, PARP8, AP3M1, DNAJC1, DBH, BLOC1S2, GRIK4, NTSR1, H1-4, NPPC, MAP3K1, MED12L, TOGARAM2, UROS, DOCK6, KRT80,
GPR31, ADH6, TFAP2E, RBM20, CEP78, SIDT2, RPS6KA4, KREMEN2, ELMOD1, FRMPD1, SCAND1, KCNA6, HOOK2, CAMSAP2, VASH2, REPS1, FZD5, CASP9, TXNDC16, DCAF10, UBAC1, ATXN1, USP48, EGLN3, PORCN,
SLC27A3, CMTM7, PPY, OXTR, TMEM200A, LRRC7, LGI2, NCBP2, NCBP2AS2, SGTB, NLN, ECEL1, MAP3K4, PLBD2, ZBTB8A, SLC34A3, KCNIP2, BRWD1, DRD2, DENR, U2AF1, ST8SIA1, SSTR3, HPDL, IBA57,
SLCO5A1, HR, CHRM3, FNDC8, KIF20B, ESYT3, BTBD8, GAB2, MISP3, XPO4, SUSD2, GOLIM4, E4F1, BSPRY, TMEM158, NUP188, NRBF2, LRRC10B, AJUBA, OR56B4, TDRD6, ITGB7, CACNB1, ZBTB2, FAM149A,
PDGFB, AXIN2, ANTKMT, SH3RF3, PRKCA, HOXB1, ERMARD, CLRN1, OR4B1, COL9A2, SAPCD2, RCOR3, FBXL2, MIMS2, SH3GLB1, FAM135B, RRAD, TMEM9, GALP, HASPIN, NDC1, CHIA, SLC20A2, IGF2BP3, ARMH2,
GNAT3, MPG, CNKSR3, TWSG1, MYO1E, EHMT1, PPP1R3D, PIK3CB, SOCS1, FAM217B, SLFN5, SOWAHB, SPARCL1, PLPPR3, HMGCL, ARMC3, KRT35, PLA2G2D, FHIP1A, NLRP9, UBTD1, SSTR5, PPP3CC, SMN1, RNF112,
ERICH4, CLDN20, DNAJA4, CALHM2, NOL6, TSPAN32, TLE7, OR51E1, RD3, NCOA3, KLK6, SLC16A10, CHDH, TUBGCP5, AIG1, BTN3A1, ABL2, NWD1, SBSPON, A3GALT2, FFAR1, P2RY4, IL9, PLSCR1, WWTR1,
HLA-DMB, VSTM5, SIRT1, ADAM20, ACSBG2, TREML4, TMEM184A, SLC16A5, TET3, TEX15, CFAP70, SH2B2, SLC48A1, NSD1, ALDH3B2, YDJC, FBLIM1, KANK2, DMWD, NEUROD4, UBQLNL, ACKR1, OBSCN, FGF16, USP11,
OR4C45, RRAS2, PLEKHN1, PIGQ, ADAM2, SSC5D, FAM167A, NRCAM, TCF20, MUSK, SPIB, POLR1B, ENTPD1, PRLH, SECTM1, GNA11, SLC22A2, SRGN, OR56A3, SSH1, ABR, JSRP1, OBSL1, OR56B1, RAB27A,
ALDH4A1, SLC25A10, GPR26, DHRS7, SCYL3, ZNF483, FAM3D, PPFIA4, GPR37L1, TTL, LDHA, GPR20, ZNF469, CPT1A, FAM78B, ADAMTS4, SLC35A5, GPR17, TCF7L2, S100A2, AGBL1, ALDH1A1, SYTL4, RNF212, SHOC1,
GARIN3, KLHDC7A, HSPB7, GTSF1L, DPYSL2, ENG, SRRM2, OR8G5, BDKRB1, NAT8, SRD5A2, SRSF4, PRSS22, POLG2, BICC1, MT4, SPOCK2, HNRNPU, ANO5, LMX1B, CLPP, DDX18, PRPSAP1, FBXW7, STEAP4,
EHD1, CDK10, NANOS2, PGGHG, SPO11, TMEM52, RHCE, SLC19A1, LSMEM2, OR6C6, ARHGAP9, CUZD1, P2RX6, ZC3H12D, TMTC1, KLK14, AAK1, ELOVL1, TELO2, APOA5, TMIE, AMDHD2, EPOR, FBXL18, DPT,
STAT3, A4GALT, FKBP1C, PCBP4, DLC1, SPDYE21, CAPN8, CRACR2B, AHCYL2, PCIF1, NR1I2, KPNA3, TOP2A, GYG1, CACNA1G, FUT4, DDR1, SDC1, MCF2, SLF2, CDH17, CAVIN1, MYADML2, KICS2, DAGLA,
DNAAF11, LGALS3, HIP1R, MMEL1, IL17RE, TMEM214, TDRD5, FBXL15, CIRBP, PLA2G3, RGMB, PABPN1L, TOP6BL, MBOAT1, MAST3, UNC5A, YAF2, LOC102724023, HCCS, CDC42BPA, ARTN, GOLT1A, CBR1, TRIM39, CDH15,
SLC25A52, MRPS18A, SEPTIN3, SNED1, BCL2A1, SLC25A18, PLLP, VPS51, IRF2BP1, ARHGEF39, CTSE, PLS3, DSC3, CYB5R2, TMED3, ZCCHC12, VWA2, CHAC1, PDHX, MAN2B2, KLK4, ANGPTL2, AREG, LETMD1, SLC1A2,
DPP3, SGCA, NT5C2, FGF22, GJA4, RAB14, NCBP1, EPB41L4B, NUDCD1, SNCG, PCSK2, ARPIN-AP3S2, PGAM2, WFDC8, ST6GAL1, ADAT3, NPHS1, RNF222, OPRM1, METTL1, EEF1AKMT3, SLC6A17, SLC7A8, CADPS2, CPLX3,
NXPH4, DHRS4L2, UFM1, MCAT, OST4, PTBP1, TMEM79, RAB17, PACSIN3, NETO1, NLRP3, TMEM179B, TEKTL1, MOSPD1, CD9, LRRC17, OSR2, ACTR3, IDUA, MED26, UHRF1, ABCE1, ANAPC10, PROM2, HSD17B14,
TUBB, ACADL, CEMIP2, AGMAT, SMARCE1, DDOST, TP73, SLC44A5, C1QTNF1, DNAJC7, STXBP6, MT3, KCTD17, SULT2A1, GOT2, SANBR, LRRC52, ESYT1, CLPS, ATIC, ZSWIM3, MAP2K5, PAGR1, CCDC185, PRODH2,
GJC2, GNG13, OTUD3, RRP1B, ADCY8, ANKRD23, YRDC, METRN, MRPL15, LMBR1L, METTL3, RABL2A, ZCCHC24, PTPRM, ARHGEF40, ZFPM1, EIF4E3, LRP12, MAP2K1, ZBTB18, ITGA5, KLHL21, INSYN2A, ADORA2B, B3GNT5,
GATC, TRIAP1, FRY, CTRB1, GFAP, NPY5R, PPCS, TRIM33, GPR135, PEG3, TOMM20, DGKI, BMP7, NDUFS5, EXOC4, MED22, TSC1, RUFY1, TEKT5, RASGEF1A, SMU1, KLHL34, TCEANC2, TPMT, SDR39U1,
C2CD4C, APPBP2, LMTK1, GSG1L, ADAMTS2, USP46, DNAJB5, SUMO2, CHIC2, NAP1L5, CLPSL2, NR1D1, HECA, DBNDD1, GIT2, FMN2, ARHGEF37, NKAIN1, AFG1L, GADD45G, UBE2S, POLR1A, NFKB1, TATDN1, GPC1,
COQ9, CIAPIN1, DOK5, ARID3C, PBLD, USP9X, EGF, TSTD2, ELOF1, ELAC1, CLCN3, KCNK4, SYNRG, VCF2, SNCA, OSBPL10, CRYBB2, MAPK11, EML5, TMEM250, JMJD8, MAP4K5, JAKMIP2, MDFI, MYEF2,
ELOB, LINGO2, IQCB1, MRPL30, ZFAND3, EPCAM, SPPL2A, DAPP1, TOR1AIP1, TMEM132C, MINDY3, HES6, SURF4, MKI67, DACH1, RABAC1, PRKDC, SH3BGRL, SLC25A42, CNOT12, THAP7, ATP2C2, COL19A1, MXD3, ZBTB25,
INTS8, COMMD4, S1PR4, TUBG2, REEP5, KLC1, SEPTIN11, MMP11, DAB2IP, PBX3, VPS13D, SLC25A28, DMPK, UBN1, RASAL2, ACSL4, TUBB2A, ATP5PO, FLT3, DGCR8, SLC16A2, ASCL2, ERGIC2, EIF4EBP1, TLX2,
PTCH1, RBBP9, TPM2, NOL9, DIPK1B, RHOF, CTPS1, PAX7, MAVS, OPTN, SCFD2, BHLHE40, UST, NVL, PRICKLE2, WAPL, SLC35G1, C1GALT1, AGRP, TCF24, KIF1B, KIF1A, BAG2, LBX1, TOX3,
EXOSC1, ZDHHC16, ZFHX2, PRDM4, MS4A18, TMED8, KLC3, FSTL4, PTPRS, GLRA1, TYW5, EMX2, SAP30, OR5D14, SLC7A1, HTRA4, SLC16A7, RORA, MIA3, PITPNB, CRTAP, CCDC69, ATXN7L1, LRRC14, ARFGEF1,
RMI2, KRIT1, RAB15, TMEM86A, HMX2, DUOX2, SLC52A3, NPM2, FAM89B, IRGC, PDK3, CXXC5, ARMC8, RBBP7, CTBP1, PTPRT, OR8S1, MAP3K12, HIC1, CC2D1B, BHLHA15, SGCD, ARSJ, SLC23A1, OXLD1,
CCDC137, MGRN1, DKK1, HERPUD2, CNNM3, DYNLL1, PURG, TMEM121B, SGPP1, SIX4, SPRED1, GJC3, XRN2, HTR6, GARIN4, NRG3, ELOC, OPN1SW, PADI2, TMEM132A, NAV3, SLC25A21, HACL2, BUB1B, STYK1,
LCN10, BBS4, ADRA2A, FGFBP3, CTSB, FAM167B, NCALD, STAT5A, SPATA46, TREML1, CDCP2, SIRPB1, ATAT1, RCSD1, RBM5, DDX27, ENDOG, EIF3D, IARS1, LYG2, CRTAM, KCTD8, EIF4G2, CRACR2A, SLC7A14,
SNTB1, GSPT1, PDE7A, WASL, PKD1L3, ACSF3, SGO2, GBP2, GTPBP3, SPDEF, CABP2, KCNMA1, PLCB3, TMEM18, SAMD7, ASDURF, ZP2, AP1AR, CEP85L, EXOSC3, ACAP2, ISM1, PRPH2, MZB1, CEP152,
RRM2B, LENEP, SRFBP1, MND1, CPXM2, OR5AL1, NRIP2, NOVA2, WFIKKN1, ADORA2A, CLSTN3, GPR35, SMAD7, ENO1, LTBP1, LGI4, IL17RB, EHD2, POMC, TMEM119, ARF3, PTGFRN, HRH3, RAB33B, CCDC187,
SLC22A13, NAT14, FAXDC2, PABPN1, RCAN3, GPR173, METRNL, MMP1, NUDT18, RAG1, LRRC8E, PCP4, NUMBL, CERCAM, F2RL3, KIF2B, CLEC11A, MYH3, GIMAP5, REEP4, KISS1, IL33R, CYP2F1, ANKK1, CD24,
LEPROT, CSF2RB, CFB, SARDH, MUC6, CIB3, DYTN, KLHL10, CPA1, AIDA, MPRIP, OXCT2, BCLAF3, PCCA, XIRP1, GRIA1, HGD, ITPRID1, SLC46A1, RIPOR3, RARB, LAPTM4B, GET3, NUDT15, PARP10,
OR2A14, HRCT1, TCTN3, SCART1, DEFB116, SMG9, IL3, FBF1, EVI5, ITIH6, CTSO, GRID2IP, ZFP37, CEACAM21, ARL6IP5, RRM2, TPH2, SLC35E4, NHLRC4, NDUFAF8, RHOD, SRARP, TGFBR2, KLHDC9, HUS1B,
KCNIP1, FAM151B, MATN1, GNPNAT1, HMGB3, TEX50, CCDC71L, LONRF2, RALGPS1, DORIP1, INPP5J, SACK1G, HLA-DOA, AGXT, ACTG2, MRO, VIPR2, CREB3L2, TMEM35B, KLHDC8B, CIROZ, TREM1, CUEDC1, TBL3, FERMT1,
ZNF692, PRMT6, GARIN2, PLCXD1, ST6GALNAC3, CXCR1, GLT6D1, EID1, VGLL2, TAAR1, KCNMB1, CCDC90B, TNIP1, ANTXRL, CST8, SPTLC2, SDC4, POU3F1, TARP, TCFL5, CPT1B, CORO1C, DEFB136, ZBTB7C, REV1,
FERRY3, BCCIP, SLAIN1, ADAMTS12, CCDC116, ARHGAP44, PITX3, CYP17A1, HRH2, FBXO40, TEX14, RAD51C, ZMAT4, LYVE1, GJD2, CARD9, CNOT10, LTB4R2, FAM187A, SYTL1, UCP2, SH3TC1, LHCGR, ZNF570, VIT,
CCDC78, GLOD4, MRM3, LANCL1, NPHP4, CH25H, TEX44, SREK1IP1, TRIML1, AP2S1, FUNDC2, HPD, CBFA2T3, FOXP3, ITGA1, SLC12A8, ETHE1, H2BC14, CLCN1, H2BC15, ARRDC5, LZTR1, TTC36, SERINC5, TMEM238L,
SLC5A11, PTPN5, ATP1A2, TEF, MOGAT1, LYNX1, OTOS, CYTH4, TIMP4, CKS1B, MRPL17, PDE6B, RNF133, SLC68A1, CLDN9, STX11, PDCD4, TNFAIP2, CD180, ARHGAP40, MEI1, RFESD, SPRR3, TMEM38A, NPM3,
IFIT3, USP35, OR10H2, JAM2, SLC5A10, ELMOD2, PSMB11, LHX4, PTHLH, TXN2, GSG1L2, TROAP, PHC2, GABRG3, TERF1, FRMD4A, PLPPR2, CYP2R1, SOHLH1, OR2B11, PLXNA3, SLC26A1, CCL23, AQP11, NUDT16,
VWC2L, MALL, GPR162, ATPAF1, DIS3L2, HCRTR1, TRIM7, A2M, TOP3B, ALS2CL, ERLIN2, SYT7, NTSR2, LPIN3, ACKR2, COX5B, SAMD4B, CRBN, ZFP36, TMEM256, FAM177A1, PNMA8B, OSBPL7, NXNL2, CNNM2,
CHMP6, RETNLB, PGLYRP4, THAP2, TUBB6, LDLRAD3, TMEM106C, GCNT4, NRK, CEP131, H2AB2, PES1, PIPOX, ZBP1, CHRNA9, HCAR3, SKOR2, MSLN, ID2, LIME1, CT45A10, ZFP64, TM6SF2, EVI2A, CLEC10A,
CDCA8, TRIM60, DOC2A, OLIG1, MTO1, SREBF1, CA5A, SLC46A3, TBCE, TMEM143, KRT72, SUB1, USP14, CBX7, BCR, RSAD2, ENPEP, TCOF1, SGMS2, SCN7A, UCHL3, NAA40, FAM193A, KIF3B, SH3D19,
KLHL36, SULT6B1, CD59, ODAD2, KLHL13, MPV17, ROM1, PXDN, KCTD21, MRPL41, MRM1, KLHL1, KDM2B, SFT2D3, DMAP1, EHHADH, CCL27, NIPAL2, UBL5, IQSEC2, COL15A1, MINAR2, SLC61A1, TRIM41, UBE2Z,
KIDINS220, TAS1R3, SOX6, STMN4, PTPN12, CDK13, HLX, PI4K2B, MTMR6, RCL1, TRIM50, DTD1, CUL5, AMH, LMNA, TARBP2, RHEB, SHPRH, TESC, NACA, PRAF2, DVL2, EOMES, NID2, CFAP20DC,
RHBDF2, ATP5IF1, BRCC3, CLSPN, FGF1, MYOZ1, NACAD, SMIM13, TEX35, ILDR1, TMTC4, PAM16, F13A1, MAGI2, SLC4A3, GPR155, LINGO4, MYOM2, CHODL, HS3ST3A1, TRIB1, ZBTB22, TAPBP, CACNA1E, SLC22A12,
SMIM26, USP18, MYC, ENY2, CAMKMT, SLC6A1, LGALSL, ATP2A1, PNMA2, C2CD4D, NOBOX, UCHL1, TBX4, KCNQ4, SLC39A13, FCGR2C, CXCL10, SRR, GPRC5C, AKAP8, GCNT1, ECSCR, TONSL, VPS36, DEF6,
BAALC, GSAP, WT1, BCL9L, XRRA1, NLE1, ABHD16B, DNAJB2, SPATA31H1, AP1M2, PLEKHH2, TRAPPC6A, BLOC1S3, PLXND1, LRRC59, KISS1R, CD27, RNASE10, KCNK15, CSGALNACT1, RIIAD1, CNN3, ERBB4, EXOSC5, ZFYVE28,
CFAP99, TNFRSF11B, SYSRN, DHDDS, MRPL14, KRT76, DIRAS1, ANKRD61, DUOX1, TIRAP, TRAPPC11, NSFL1C, PAQR6, RABL3, GNMT, KANSL1, KCNN1, MMP21, FFAR2, RNF224, CEACAM16, CALML5, TTC22, EIF3B, CLIP1,
HGH1, GPR137, PLXDC1, COPZ2, SIX5, MTARC1, NDUFB10, TEX13D, VILL, NPY4R2, FARSA, ZNF335, RXFP4, TRHR, RHBG, ATP1B1, NAGK, SP3, HSPB2, PFN1, PUS3, RAP1GAP, SLC1A7, ABCC1, GALNT1,
SYCP2, PDGFA, FN1, AFDN, PCMTD1, ARID5B, CYP24A1, MFSD12, BEND3, MIURF, CCDC149, POLR1F, SPMIP11, ABCB10, ENAH, INKA1, CHRNA6, ABHD14A, RBM8A, INSR, CPLX1, DCDC2C, TTYH3, ETFDH, PNLIP,
ABCB9, MRPL40, PIKFYVE, GRHL1, RAB8A, GPR137C, ZNF260, ATG4B, CHCHD4, ALK, NUP50, SLC15A1, SELENOO, PCDH9, PARP14, PLOD1, CCDC194, PDIA2, ZNF397, STK32A, PLAT, LMBRD1, SND1, ASCC2, ORAI2,
STMN1, ARL8A, TECPR2, TNFRSF1A, TGIF1, MZT2B, USP29, P4HTM, MYL10, KCNJ11, SCX, ZAR1, ARRB2, ZNF292, H1-10, NFE2L3, IQGAP2, NGFR, TRAM2, ALDH2, TMX1, EFNA1, RAC2, RSU1, TIMCC,
SKI, FMNL3, NCAPG, ATP1A3, NAP1L2, H2AJ, RCC1, ARL4D, ARC, POLR2K, TOPAZ1, LRRFIP1, PRDM6, EDIL3, RNF228, TSPAN9, NCCRP1, RNF185, MICALL2, IGDCC3, CLK3, SPSB4, IDH2, RASAL3, PINK1,
MAP3K10, SMAD3, MPP2, IGFBP5, LRIG2, ATP5MC3, TNFSF13, TMEM38B, RIMKLA, NCK1, TINF2, EGFL8, FOXP4, CREB3L1, PROB1, MAP3K5, TMEM216, KHDRBS1, TRIM23, TMOD2, CPSF2, SNX33, G3BP1, MED12, DOLK,
ARF1, DNAAF3, ABHD6, TMEM25, DNAJC4, CCDC30, PTAFR, PALS2, CNTNAP1, PTPMT1, EML3, DNAJB1, NPAS3, C1QTNF5, PRCD, C2CD5, CMPK1, PCDH12, RNF14, SOX18, PHLDB1, AGRN, CCNO, KCNF1, NBEAL1,
SARM1, TGM2, PLXNC1, GPR62, ZNF451, CMSS1, CDH11, MRC2, SF3A2, AMIGO1, MIPEP, RABEP1, FDX1, HHIP, CCL2, SLFN11, SHBG, INTS15, TGFB1, GUCY2D, RWDD4, KPNA7, RPL7A, L3MBTL1, HS3ST3B1,
SERTAD4, ANKRD12, KDM8, KLF9, NECAB3, CNOT4, MKRN3, TTF1, ZNF385A, PM20D2, CDK2AP2, CLCN5, UBE2G1, MTNAP1, SLC39A11, PDE4B, SLC45A1, PDXK, STAB1, ATP2B4, UCN, STKLD1, DCLK2, DCHS2, PCDHB16,
AFG2B, SPATA17, MYB, ALG11, LINGO3, MSANTD3-TMEFF1, NSMAF, MANEAL, CCR7, FRMD7, SLC9A8, SAP18, HAPLN3, PHOSPHO1, SMARCD1, CMC4, CENPB, ACVR1, UPP2, LRRC8C, FBXO28, TXNRD1, ESAM, CAAP1, STX12,
ANKIB1, SLC44A1, ZFP3, DIPK2B, KCNK6, SC5D, ANK2, NLRX1, CDV3, TNFRSF9, SACK1F, CABLES2, EXOC6B, P3H4, IZUMO4, SLCO4A1, DMXL2, BNIP2, PMPCA, ENTR1, RPL10A, LRFN3, RPS21, HRAS, LRRC56,
MCM4, KPNB1, LNPK, ANKRD6, IPO8, DAAM1, ZNF804B, PPFIA2, STUM, ATP1A4, AAGAB, RHOT2, PXK, IVD, SUPT20HL2, FAM163B, AK3, JPH1, CDT1, SERPINA2, SPATA18, ORMDL1, FAM228A, MAP6D1, FAT1,
RELN, CABP1, IQCK, MOV10, CD70, ECT2, ATP2A2, SPOCK1, MICU2, TUSC1, SMNDC1, FBXW4, NOL4L, PDE11A, CAPN15, SLC35D3, KCNJ8, DUSP9, KLF14, AGAP1, WNT6, TTC7B, MYO1B, FEZF1, PEX14,
IRS4, CDH4, PTK2, PLCE1, ARPC1B, NPEPL1, STK35, SOX12, CLDN23, WNT4, BTRC, PDLIM3, CDK11A, KALRN, ZSCAN21, TMEM65, RFLNB, FOXB1, PGPEP1L, TRIM8, RAPH1, TSC22D2, STXBP5, TMCC1, NHLRC1,
AKR7L, CELSR2, XXYLT1, STK40, HTR1B, DNAJB11, GJD3, CARD19, RAMP1, ZBTB17, TMEM200B, SRRM5, CERS6, TAFA4, YBX1, NPTX1, ANKRD13D, KCNH1, TOMM34, RGS7BP, TDRKH, LMBRD2, DOT1L, CCDC126, ATP5MC2,
NPAS4, IGFBP3, TM9SF1, DSTYK, UNC5D, ZDHHC1, CECR2, STOX1, SLC27A4, TXNDC9, DLGAP4, CCDC66, ZHX3, MEX3B, PCBP1, LRP2, FNTA, FBN2, TMEM231, LMO1, SYNJ1, SPTB, SNX14, PRRC2A, ABCC6,
SAFB, PFN2, MAPK6, TIMP2, CACNG7, B3GALT1, TRAM1, MVB12B, POU2F2, IKZF3, PABPC1L2B, NFKBIA, USP1, TAF7L, IGFBP7, HMX3, ERLIN1, PKN2, RAP1GDS1, SMIM32, PPP1R14D, ANKRD44, APBB1, DDHD1, SULF2,
SHTN1, PTPRK, MOXD1, PPARGC1B, JAZF1, GLI2, WIPF3, CCN5, PDK2, ZNF358, CTXND1, BRSK2, DOCK11, SYNGAP1, GBX2, CITED2, RGMA, TRIL, WDFY3, RHBDF1, CTIF, PDE8A, FBXO32, DDX51, NOC4L,
CNOT2, NOB1, FBXO45, KSR2, CHRNA4, FNDC3B, FKBP1B, KDM3A, WBP4, USO1, CYGB, SPINK2, HTR7, TAC1, MTSS1, GAREM1, HUNK, CNIH4, PLXNB2, VPS37D, NIP7, COG8, DHX15, BAIAP2L2, OR2AP1,
SRPK2, TGM5, GHRL, SOD3, DCLRE1C, PCSK4, ARFGEF3, BCL2L12, OPTC, TM4SF5, CP, REP15, LYZL6, CDK8, RIOK3, OR5L1, SMIM19, NDUFS2, ENHO, H3C13, KCNJ14, OR8K5, GLS2, TPH1, OR8A1,
ASB9, HS3ST1, WFS1, DEPTOR, MPND, HRNR, MATK, GKN1, IRX6, NOTO, FGG, REC114, INHA, SLC35F1, RPS6KA5, TMEM116, LY6G5B, P2RY2, PABPC1L, GPR152, CORO7-PAM16, FABP5, POU3F2, FRYL, PLEKHF2,
HEATR5A, WDR76, ABHD2, MSL1, SETD7, SBF2, CCDC85C, RNF217, SOX3, PUF60, PSME4, UBE2QL1, YPEL2, CHST2, PARD6B, FAM43B, LVRN, ADAMTS13, KDM6B, GOLGA1, MARK2, DGKA, SACK1A, OR4D1, EGFL7
